Organism: Drosophila melanogaster
Source: Alliance of Genome Resources curated wild-type expression

Genes expressed here (11):
- Gr21a (Gustatory receptor 21a): (larval stage, RNA in situ) PMID:16122349
- Gr28a (Gustatory receptor 28a): (third instar larval stage, in situ reporter) PMID:22031876
- Gr2a (Gustatory receptor 2a): (third instar larval stage, in situ reporter) PMID:22031876
- Gr63a (Gustatory receptor 63a): (third instar larval stage, in situ reporter) PMID:16332533
- Ir11a (Ionotropic receptor 11a): (third instar larval stage, in situ reporter) PMID:30315166
- Ir21a (Ionotropic receptor 21a): (third instar larval stage, in situ reporter) PMID:30315166
- Ir68a (Ionotropic receptor 68a): (third instar larval stage, in situ reporter) PMID:30315166
- Ir76b (Ionotropic receptor 76b): (third instar larval stage, in situ reporter) PMID:30315166
- Ir7a (Ionotropic receptor 7a): (third instar larval stage, in situ reporter) PMID:30315166
- Ir92a (Ionotropic receptor 92a): (third instar larval stage, in situ reporter) PMID:30315166
- Ir93a (Ionotropic receptor 93a): (third instar larval stage, in situ reporter) PMID:30315166

Structure: gustatory receptor neuron of the dorsal organ
Gustatory receptor neuron that has its cell body in the dorsal organ ganglion and innervates the dorsal organ on the surface of the larval head (Python and Stocker, 2002). Its axon projects via the antennal nerve (Python and Stocker, 2002). Two of these cells per dorsal organ express Gr2a and Gr28a (Kwon et al., 2011). Projections from at least some of these neurons innervate subesophageal ganglion area 3 (Colomb et al., 2007).
Identifier: FBbt:00100145
Synonyms: DO class
Parent terms: is a dorsal organ sensory neuron; is a larval external sense organ gustatory receptor neuron; is a embryonic/larval gustatory receptor neuron
